Organism: Mus musculus
Source: Mouse Genome Informatics, Mammalian Phenotype annotations of single-gene genotypes

Genes whose perturbation gives this phenotype (1):
- Slc12a1 (solute carrier family 12, member 1): Slc12a1<urehr3>/Slc12a1<urehr3> PMID:20219826

Phenotype: pyelitis
acute inflammation of the pelvis of the kidney, caused by bacterial infection
Identifier: MP:0011404
Synonyms: kidney pelvis inflammation; renal pelvis inflammation
Parent terms: is a kidney inflammation
